# purine nucleotide binding

Organism: Rattus norvegicus
Source: Gene Ontology annotations
Aspect: molecular function
Further genes annotated only to more specific terms: 1811
Evidence codes: IDA direct assay; IEA electronic annotation; IMP mutant phenotype; ISO sequence orthology

Binding to a purine nucleotide, a compound consisting of a purine nucleoside esterified with (ortho)phosphate.

Genes annotated directly (5):
- Pck1 (phosphoenolpyruvate carboxykinase 1): enables, IEA
- Pck2 (phosphoenolpyruvate carboxykinase 2 (mitochondrial)): enables, IEA
- Pola1 (DNA polymerase alpha 1, catalytic subunit): enables, IMP PMID:7670930
- Renbp (renin binding protein): enables, IDA PMID:11726282
- Rrm1 (ribonucleotide reductase catalytic subunit M1): enables, ISO

Identifier: GO:0017076
Parent terms: is a nucleotide binding
Child terms with annotated genes: guanyl nucleotide binding (375); adenyl nucleotide binding (1471); purine deoxyribonucleotide binding (6); purine ribonucleotide binding (1681)
